Organism: Xenopus tropicalis
Source: Alliance of Genome Resources disease annotations
Evidence codes: IEA electronic annotation

Associated genes (1):
- hpca (hippocalcin): implicated via orthology, IEA based on HPCA (Hsa)

Disease: torsion dystonia 2
A dystonia that initially involves the distal limbs and later involves the neck, orofacial, and craniocervical regions, and has material basis in autosomal recessive inheritance of homozygous or compound heterozygous mutation in the hippocalcin (HPCA) gene on chromosome 1p35.
Identifier: DOID:0090038
Synonyms: dystonia musculorum deformans 2; dystonia musculorum deformans type 2; DYT2; HPCA-RELATED CONDITION; torsion dystonia 2, autosomal recessive; torsion dystonia 2, autosomal recessive type
Parent terms: is a autosomal recessive disease; is a Dystonia Musculorum Deformans
